Organism: Homo sapiens
Source: Harmonizome dataset PFOCR Pathway Figure Associations 2024
Set type: pathway
Association: protein-pathway associations extracted from figures in published literature
Measurement: association by literature curation

Genes (7):
- BAD (BCL2 associated agonist of cell death)
- CCND1 (cyclin D1)
- GRB2 (growth factor receptor bound protein 2)
- MTOR (mechanistic target of rapamycin kinase)
- PTEN (phosphatase and tensin homolog)
- SRC (SRC proto-oncogene, non-receptor tyrosine kinase)
- STAT3 (signal transducer and activator of transcription 3)

Gene set: PMC2770888__F2
Targeting EGFR resistance networks in Head and Neck Cancer (Pathway Figure Optical Character Recognition, )
Study: PMC2770888
Link: https://pfocr.wikipathways.org/figures/PMC2770888__F2.html
